Gene group: Turandot genes (TOT)
Species: Drosophila melanogaster
Database: FlyBase gene groups
Identifier: FBgg0001818

Members (8):
- TotA (Turandot A)
- TotB (Turandot B)
- TotC (Turandot C)
- TotE (Turandot E)
- TotF (Turandot F)
- TotM (Turandot M)
- TotX (Turandot X)
- TotZ (Turandot Z)
